TERF2-RAP1 complex
Homo sapiens, Harmonizome dataset CORUM Protein Complexes

Link: http://mips.helmholtz-muenchen.de/genre/proj/corum/complexdetails.html?id=2766
Set type: protein complex
Association: protein-protein complex associations from curated complexes
Measurement: association by literature curation

Genes (7):
- MRE11 (MRE11 double strand break repair nuclease)
- RAD50 (RAD50 double strand break repair protein)
- TERF2 (telomeric repeat binding factor 2)
- TERF2IP (TERF2 interacting protein)
- TINF2 (TERF1 interacting nuclear factor 2)
- XRCC5 (X-ray repair cross complementing 5)
- XRCC6 (X-ray repair cross complementing 6)
